Organism: Homo sapiens
Source: miEAA, NPInter mature

microRNAs (33):
- hsa-miR-378e
- hsa-miR-378i
- hsa-miR-378c
- hsa-miR-29b-2-5p
- hsa-miR-378f
- hsa-miR-34c-5p
- hsa-miR-145-3p
- hsa-miR-346
- hsa-miR-378d
- hsa-miR-370-3p
- hsa-miR-330-3p
- hsa-miR-22-3p
- hsa-miR-34a-3p
- hsa-miR-3184-3p
- hsa-miR-7-2-3p
- hsa-miR-490-3p
- hsa-miR-1306-3p
- hsa-miR-103a-2-5p
- hsa-miR-6893-3p
- hsa-miR-205-5p
- hsa-miR-422a
- hsa-miR-5195-3p
- hsa-miR-326
- hsa-miR-138-2-3p
- hsa-miR-378a-5p
- hsa-miR-423-5p
- hsa-miR-29a-5p
- hsa-miR-1249-3p
- hsa-miR-378b
- hsa-miR-874-3p
- hsa-miR-216a-3p
- hsa-miR-149-3p
- hsa-miR-378h

microRNA set: ACAP3
